Organism: Pseudomonas putida KT2440
Source: iModulonDB, dataset precise321
Method: independent component analysis of an RNA expression compendium
Expression variance explained: 0.21%

Member genes:
- PP_2816: putative Transcriptional regulator NfxB [Transcription]
- mexC (PP_2817): Multidrug efflux RND membrane fusion protein MexC [Cell wall/membrane/envelope biogenesis]
- mexD (PP_2818): Multidrug efflux RND transporter MexD [Inorganic ion transport and metabolism]
- PP_3455: Multidrug efflux RND membrane fusion protein [Cell wall/membrane/envelope biogenesis]
- mexB (PP_3456): Multidrug resistance protein MexB [Inorganic ion transport and metabolism]
- aruI (PP_3723): putative 2-ketoarginine decarboxylase AruI [Amino acid transport and metabolism]
- PP_3724: putative Acyl-CoA synthetase [Energy production and conversion]
- PP_3725: putative Acyl-CoA dehydrogenase [Lipid transport and metabolism]
- PP_3726: Enoyl-CoA hydratase/isomerase family protein [Lipid transport and metabolism]
- aruR (PP_3730): Transcriptional regulatory protein AruR [Transcription]
- PP_3732: Enoyl-CoA hydratase/isomerase family protein [Lipid transport and metabolism]
- emrE (PP_4930): putative small multidrug resistance protein [Inorganic ion transport and metabolism]
- PP_5073: conserved exported protein of unknown function [Function unknown]
- aphA (PP_5340): Acetylpolyamine aminohydrolase [Chromatin structure and dynamics]

iModulon: IonicLiquid iModulon
Function: Triethylamine hydrogen sulfate stress
Category: Stress
